GO term: regulation of morphogenesis of a branching structure
Species: Xenopus laevis
Database: Gene Ontology annotations
Description: Any process that modulates the rate, frequency, or extent of branching morphogenesis, the process in which the anatomical structures of branches are generated and organized.
Identifier: GO:0060688
Parent terms: is a regulation of anatomical structure morphogenesis; is a regulation of multicellular organismal process
Regulates: regulates morphogenesis of a branching structure
Child terms with annotated genes: regulation of branching involved in ureteric bud morphogenesis (2)
Aspect: biological process
Evidence codes: ISS sequence or structural similarity

Genes annotated directly (1):
- gdnf.L (glial cell derived neurotrophic factor L homeolog): acts upstream of or within, ISS

Further genes annotated to more specific terms (1):
- lhx1.L (LIM homeobox 1 L homeolog)
